Organism: Mus musculus
Source: SMPDB, Enrichment Map gene sets
Note: members projected from human orthologs

Genes (25):
- Adra1a (adrenergic receptor, alpha 1a)
- Atp1a1 (ATPase, Na+/K+ transporting, alpha 1 polypeptide)
- Atp1a2 (ATPase, Na+/K+ transporting, alpha 2 polypeptide)
- Atp1a3 (ATPase, Na+/K+ transporting, alpha 3 polypeptide)
- Atp1b1 (ATPase, Na+/K+ transporting, beta 1 polypeptide)
- Atp1b2 (ATPase, Na+/K+ transporting, beta 2 polypeptide)
- Atp1b3 (ATPase, Na+/K+ transporting, beta 3 polypeptide)
- Cacna1a (calcium channel, voltage-dependent, P/Q type, alpha 1A subunit)
- Cacna2d2 (calcium channel, voltage-dependent, alpha 2/delta subunit 2)
- Cacnb1 (calcium channel, voltage-dependent, beta 1 subunit)
- Chrna4 (cholinergic receptor, nicotinic, alpha polypeptide 4)
- Chrnb2 (cholinergic receptor nicotinic beta 2 subunit)
- Drd1 (dopamine receptor D1)
- Grin1 (glutamate receptor, ionotropic, NMDA1 (zeta 1))
- Grin2a (glutamate receptor, ionotropic, NMDA2A (epsilon 1))
- Htr1a (5-hydroxytryptamine (serotonin) receptor 1A)
- Kcnd2 (potassium voltage-gated channel, Shal-related family, member 2)
- Oprm1 (opioid receptor, mu 1)
- Pcsk2 (proprotein convertase subtilisin/kexin type 2)
- Pomc (pro-opiomelanocortin-alpha)
- Scn10a (sodium channel, voltage-gated, type X, alpha)
- Scn1b (sodium channel, voltage-gated, type I, beta)
- Slc6a2 (solute carrier family 6 (neurotransmitter transporter, noradrenalin), member 2)
- Slc6a3 (solute carrier family 6 (neurotransmitter transporter, dopamine), member 3)
- Slc6a4 (solute carrier family 6 (neurotransmitter transporter, serotonin), member 4)

Pathway: Hydrocodone Action Pathway
Identifier: SMP0000411
